# sulfate binding

Organism: Macaca mulatta
Source: Gene Ontology annotations
Aspect: molecular function
Evidence codes: IEA electronic annotation

Binding to sulfate, SO4(2-), a negatively charged small molecule.

Genes annotated directly (3):
- CD34 (CD34 molecule): enables, IEA
- RCC1 (regulator of chromosome condensation 1): enables, IEA
- SMAD4 (SMAD family member 4): enables, IEA

Identifier: GO:0043199
Parent terms: is a anion binding; is a sulfur compound binding
